# PMC9691391-7945884.f3.pdf-15-ENSG00000069667 RORA

Organism: Homo sapiens
Source: Enrichr library Rummagene transcription factors
Set type: gene sets mined from supplementary tables of open-access papers
Resource: https://rummagene.com/

Genes (53):
- ACAP3 (ArfGAP with coiled-coil, ankyrin repeat and PH domains 3)
- ACBD5 (acyl-CoA binding domain containing 5)
- ACTR1A (actin related protein 1A)
- ADNP (activity dependent neuroprotector homeobox)
- ANXA6 (annexin A6)
- AP3B2 (adaptor related protein complex 3 subunit beta 2)
- APEX1 (apurinic/apyrimidinic endodeoxyribonuclease 1)
- ARHGAP6 (Rho GTPase activating protein 6)
- ATP5MG (ATP synthase membrane subunit g)
- ATP5MGL (ATP synthase membrane subunit g like)
- ATP5PD (ATP synthase peripheral stalk subunit d)
- BARD1 (BRCA1 associated RING domain 1)
- BCL2 (BCL2 apoptosis regulator)
- C1QTNF1 (C1q and TNF related 1)
- CEP55 (centrosomal protein 55)
- ENY2 (ENY2 transcription and export complex 2 subunit)
- F12 (coagulation factor XII)
- FKBP3 (FKBP prolyl isomerase 3)
- GRIA4 (glutamate ionotropic receptor AMPA type subunit 4)
- GULP1 (GULP PTB domain containing engulfment adaptor 1)
- LMNB1 (lamin B1)
- LPAR1 (lysophosphatidic acid receptor 1)
- MAFB (MAF bZIP transcription factor B)
- MRAP2 (melanocortin 2 receptor accessory protein 2)
- MYLIP (myosin regulatory light chain interacting protein)
- NAP1L3 (nucleosome assembly protein 1 like 3)
- NARS1 (asparaginyl-tRNA synthetase 1)
- ORAI2 (ORAI calcium release-activated calcium modulator 2)
- P2RX5 (purinergic receptor P2X 5)
- P2RY6 (pyrimidinergic receptor P2Y6)
- POLE (DNA polymerase epsilon, catalytic subunit)
- PPP1R9A (protein phosphatase 1 regulatory subunit 9A)
- PRELID3B (PRELI domain containing 3B)
- PSMD1 (proteasome 26S subunit, non-ATPase 1)
- PTPN1 (protein tyrosine phosphatase non-receptor type 1)
- RBMX (RNA binding motif protein X-linked)
- RHOC (ras homolog family member C)
- RNF141 (ring finger protein 141)
- RPL23A (ribosomal protein L23a)
- SASH1 (SAM and SH3 domain containing 1)
- SCG3 (secretogranin III)
- SCOC (short coiled-coil protein)
- SLITRK6 (SLIT and NTRK like family member 6)
- SMIM14 (small integral membrane protein 14)
- STX16 (syntaxin 16)
- SYNPO (synaptopodin)
- TAGLN2 (transgelin 2)
- TCEA1 (transcription elongation factor A1)
- TPT1 (tumor protein, translationally-controlled 1)
- TPT1P8 (TPT1 pseudogene 8)
- TSPAN11 (tetraspanin 11)
- VCL (vinculin)
- ZSWIM8 (zinc finger SWIM-type containing 8)

Study: PMC9691391
